# DNA-binding transcription activator activity

Organism: Pseudomonas aeruginosa PAO1
Source: Gene Ontology annotations
Aspect: molecular function
Evidence codes: IBA biological aspect of ancestor; IDA direct assay; IEA electronic annotation; IMP mutant phenotype; IPI physical interaction

A DNA-binding transcription factor activity that activates or increases transcription of specific gene sets.

Genes annotated directly (23):
- fleQ (transcriptional regulator FleQ): enables, IMP PMID:12218010; IPI with RefSeq:NC_002516.2 PMID:12218010; IMP PMID:22581773; IPI with RefSeq:NC_002516.2 PMID:22581773; 1 more
- pchR (transcriptional regulator PchR): enables, IMP PMID:16194235
- cbrB (two-component response regulator CbrB): enables, IMP PMID:21478360; IBA
- dnr (transcriptional regulator Dnr): enables, IMP PMID:19477902
- vfr (cAMP-regulatory protein): enables, IPI with RefSeq:NC_002516.2 PMID:18227247; IMP PMID:19801409; IPI with RefSeq:NC_002516.2 PMID:20494996; IMP PMID:9190808
- ptxR (HTH-type transcriptional regulator PtxR): enables, IPI with RefSeq:NC_002516.2 PMID:22844393
- lasR (transcriptional regulator LasR): enables, IMP PMID:11544214; IMP PMID:16735731; IMP PMID:17449616; IMP PMID:20233934; 1 more
- anr (transcriptional regulator Anr): enables, IDA (has input hemN) PMID:9767567
- rhlR (transcriptional regulator RhlR): enables, IMP PMID:22262098; IMP PMID:24935161
- qscR (quorum-sensing control repressor): enables, IMP PMID:16159785; IMP PMID:16390453; IPI with RefSeq:NC_002516.2 PMID:16390453
- PA4878 (transcriptional regulator): enables, IMP PMID:24612375
- vqsM (HTH-type transcriptional regulator VqsM): enables, IMP PMID:25034696; IPI with RefSeq:NC_002516.2 PMID:25034696
- mexT (transcriptional regulator MexT): enables, IMP PMID:19846594; IMP PMID:20727012; IBA
- exsA (exoenzyme S transcriptional regulator ExsA): enables, IMP PMID:22408165
- algU (RNA polymerase sigma factor AlgU): enables, IMP PMID:14645293
- pvdS (extracytoplasmic-function sigma-70 factor): enables, IMP PMID:11222621
- algR (alginate biosynthesis regulatory protein AlgR): enables, IPI with RefSeq:NC_002516.2 PMID:18178737
- himA (integration host factor subunit alpha): enables, IMP PMID:8051019; IPI with RefSeq:NC_002516.2 PMID:8051019; IBA; IEA
- gbdR (protein GbdR): enables, IMP PMID:19103776
- PA2780 (hypothetical protein): enables, IPI with RefSeq:NC_002516.2 PMID:24497189
- argR (transcriptional regulator ArgR): enables, IMP PMID:10198009; IPI with RefSeq:NC_002516.2 PMID:10198009; IPI with RefSeq:NC_002516.2 PMID:10464217; IMP PMID:19850617; 1 more
- mvaT (transcriptional regulator MvaT): enables, IPI with RefSeq:NC_002516.2 PMID:15528665
- rpoN (RNA polymerase factor sigma-54): enables, IMP PMID:20869215; IEA; IBA

Genes annotated directly: enables, IBA (37):
PA2551, acoR, PA2449, PA1380, PA5166, himD, PA5189, PA1663, hupB, PA4021, PA3321, pilR, PA1223, PA1196, PA5348, PA0272, ntrC, PA3932, PA2665, PA2354, PA0477, PA2834, PA2005, PA1399, mifR,
PA2359, PA1335, PA2121, fleR, PA2276, phhR, PA4902, PA3940, algB, PA2047, PA1945, rtcR

Identifier: GO:0001216
Parent terms: is a DNA-binding transcription factor activity
